TG(22:5(4Z,7Z,10Z,13Z,16Z)/24:1(15Z)/18:3(9Z,12Z,15Z))
Homo sapiens, Harmonizome dataset HMDB Metabolites of Enzymes

Link: http://www.hmdb.ca/metabolites/HMDB55022
Set type: metabolite
Association: protein-metabolite associations by manual literature curation
Measurement: association by literature curation

Genes (34):
- APOA1 (apolipoprotein A1)
- APOA4 (apolipoprotein A4)
- APOA5 (apolipoprotein A5)
- APOB (apolipoprotein B)
- APOC3 (apolipoprotein C3)
- APOE (apolipoprotein E)
- CD36 (CD36 molecule (CD36 blood group))
- CEL (carboxyl ester lipase)
- CES1 (carboxylesterase 1)
- CETP (cholesteryl ester transfer protein)
- CPT1A (carnitine palmitoyltransferase 1A)
- CPT1B (carnitine palmitoyltransferase 1B)
- CPT2 (carnitine palmitoyltransferase 2)
- DGAT1 (diacylglycerol O-acyltransferase 1)
- DGAT2 (diacylglycerol O-acyltransferase 2)
- LIPA (lipase A, lysosomal acid type)
- LIPC (lipase C, hepatic type)
- LIPE (lipase E, hormone sensitive type)
- LIPF (lipase F, gastric type)
- LIPG (lipase G, endothelial type)
- LPL (lipoprotein lipase)
- MGLL (monoglyceride lipase)
- MOGAT1 (monoacylglycerol O-acyltransferase 1)
- MOGAT2 (monoacylglycerol O-acyltransferase 2)
- MOGAT3 (monoacylglycerol O-acyltransferase 3)
- MTTP (microsomal triglyceride transfer protein)
- P4HB (prolyl 4-hydroxylase subunit beta)
- PLB1 (phospholipase B1)
- PNLIP (pancreatic lipase)
- PNLIPRP1 (pancreatic lipase related protein 1)
- PNLIPRP2 (pancreatic lipase related protein 2 (gene/pseudogene))
- PNPLA3 (patatin like domain 3, 1-acylglycerol-3-phosphate O-acyltransferase)
- PNPLA4 (patatin like domain 4, phospholipase and triacylglycerol lipase)
- SLC27A1 (solute carrier family 27 member 1)
